MRPS5
Homo sapiens, miEAA, miRTarBase mature

microRNAs (32):
hsa-miR-548h-5p, hsa-miR-548y, hsa-miR-548i, hsa-miR-548b-5p, hsa-miR-203b-3p, hsa-miR-548am-5p, hsa-miR-548j-5p, hsa-miR-548a-5p, hsa-miR-548l, hsa-miR-548d-5p, hsa-miR-548ay-5p, hsa-miR-8054, hsa-miR-548ab, hsa-miR-559, hsa-miR-320a-3p, hsa-miR-7158-3p, hsa-miR-548ak, hsa-miR-548ap-5p, hsa-miR-548ad-5p, hsa-miR-548aq-5p, hsa-miR-548au-5p, hsa-miR-548o-5p, hsa-miR-548ar-5p, hsa-miR-548c-5p, hsa-miR-548w,
hsa-miR-548ae-5p, hsa-miR-4635, hsa-miR-548av-5p, hsa-miR-548as-5p, hsa-miR-30a-5p, hsa-miR-548bb-5p, hsa-miR-548k
